microRNA set: transcription elongation by RNA polymerase II (GO:0006368)
Species: Homo sapiens
Database: miEAA, GO Annotations indirect mature

microRNAs (418):
hsa-miR-6881-3p, hsa-miR-6734-3p, hsa-miR-500a-5p, hsa-miR-92b-3p, hsa-miR-367-5p, hsa-miR-512-3p, hsa-miR-3157-5p, hsa-miR-3689a-3p, hsa-miR-221-3p, hsa-miR-3926, hsa-miR-6859-5p, hsa-miR-3620-3p, hsa-miR-329-3p, hsa-miR-30a-5p, hsa-miR-603, hsa-miR-3652, hsa-miR-6858-5p, hsa-miR-4284, hsa-miR-5692a, hsa-miR-8485, hsa-miR-6077, hsa-miR-6516-5p, hsa-miR-4673, hsa-miR-3116, hsa-miR-302a-5p,
hsa-miR-4294, hsa-miR-204-5p, hsa-miR-1825, hsa-miR-143-5p, hsa-miR-4318, hsa-miR-877-3p, hsa-miR-548z, hsa-miR-4505, hsa-miR-3190-5p, hsa-miR-1257, hsa-miR-6849-3p, hsa-miR-484, hsa-miR-4755-5p, hsa-miR-4420, hsa-miR-5698, hsa-miR-6746-5p, hsa-miR-217-5p, hsa-miR-660-3p, hsa-miR-93-5p, hsa-miR-3915, hsa-miR-3670, hsa-miR-215-5p, hsa-miR-196b-5p, hsa-miR-6792-5p, hsa-miR-24-3p,
hsa-miR-6854-5p, hsa-miR-155-5p, hsa-miR-361-5p, hsa-miR-520a-5p, hsa-miR-4528, hsa-miR-6832-3p, hsa-miR-935, hsa-miR-4534, hsa-miR-494-3p, hsa-miR-6804-5p, hsa-miR-4659a-3p, hsa-miR-124-5p, hsa-miR-3180-5p, hsa-miR-6884-5p, hsa-miR-4772-3p, hsa-let-7b-5p, hsa-miR-509-3p, hsa-miR-373-5p, hsa-miR-191-5p, hsa-miR-5000-5p, hsa-miR-1237-5p, hsa-miR-194-3p, hsa-miR-7515, hsa-miR-584-3p, hsa-miR-29c-5p,
hsa-miR-4789-3p, hsa-miR-193b-3p, hsa-miR-370-3p, hsa-miR-1296-5p, hsa-miR-670-3p, hsa-miR-4695-3p, hsa-miR-3689d, hsa-miR-149-3p, hsa-miR-521, hsa-miR-6799-5p, hsa-miR-423-3p, hsa-miR-6840-3p, hsa-miR-3925-3p, hsa-miR-4486, hsa-miR-30b-5p, hsa-miR-23b-3p, hsa-miR-586, hsa-miR-7846-3p, hsa-miR-7111-3p, hsa-miR-1273h-5p, hsa-miR-100-5p, hsa-miR-495-3p, hsa-miR-106b-3p, hsa-miR-377-5p, hsa-miR-181d-5p,
hsa-miR-2277-3p, hsa-miR-4301, hsa-miR-6797-3p, hsa-miR-4786-5p, hsa-miR-125b-5p, hsa-miR-34a-5p, hsa-miR-15b-5p, hsa-miR-6076, hsa-miR-6754-5p, hsa-miR-363-5p, hsa-miR-873-3p, hsa-miR-149-5p, hsa-miR-383-3p, hsa-miR-891a-5p, hsa-miR-6778-3p, hsa-miR-3198, hsa-miR-6784-5p, hsa-miR-548as-3p, hsa-miR-133b, hsa-miR-3129-3p, hsa-miR-6134, hsa-miR-5088-3p, hsa-miR-6501-5p, hsa-miR-4645-5p, hsa-miR-371a-5p,
hsa-miR-3127-5p, hsa-miR-7974, hsa-miR-3155a, hsa-miR-6763-3p, hsa-miR-218-5p, hsa-miR-3943, hsa-miR-26b-5p, hsa-miR-4282, hsa-miR-4478, hsa-miR-371b-3p, hsa-miR-4708-5p, hsa-miR-5688, hsa-miR-6512-3p, hsa-miR-339-5p, hsa-miR-2861, hsa-miR-4483, hsa-miR-4672, hsa-miR-744-3p, hsa-miR-5787, hsa-miR-6890-3p, hsa-miR-7153-5p, hsa-miR-4324, hsa-miR-3155b, hsa-miR-519e-5p, hsa-miR-30d-3p,
hsa-miR-6864-3p, hsa-miR-4710, hsa-miR-7154-3p, hsa-miR-371b-5p, hsa-miR-6807-5p, hsa-miR-5004-5p, hsa-miR-6780a-3p, hsa-miR-4290, hsa-miR-3929, hsa-miR-324-3p, hsa-miR-372-5p, hsa-miR-4455, hsa-miR-450a-1-3p, hsa-miR-335-5p, hsa-miR-25-3p, hsa-miR-30e-5p, hsa-miR-4441, hsa-miR-101-3p, hsa-miR-3191-3p, hsa-miR-6794-3p, hsa-miR-106b-5p, hsa-miR-7160-5p, hsa-miR-219b-3p, hsa-miR-7977, hsa-let-7a-5p,
hsa-miR-3664-5p, hsa-miR-6500-5p, hsa-miR-6893-5p, hsa-miR-7152-3p, hsa-miR-6780a-5p, hsa-miR-193b-5p, hsa-miR-2467-3p, hsa-miR-6736-5p, hsa-miR-548s, hsa-miR-423-5p, hsa-miR-5006-3p, hsa-miR-6892-5p, hsa-miR-5196-5p, hsa-miR-4504, hsa-miR-2276-3p, hsa-miR-122-5p, hsa-miR-92a-3p, hsa-miR-542-3p, hsa-miR-7844-5p, hsa-miR-5192, hsa-miR-466, hsa-miR-6812-3p, hsa-miR-21-5p, hsa-miR-1226-3p, hsa-miR-1-3p,
hsa-miR-197-3p, hsa-miR-515-5p, hsa-miR-6778-5p, hsa-miR-146a-5p, hsa-miR-4697-5p, hsa-miR-525-5p, hsa-miR-30d-5p, hsa-miR-485-5p, hsa-miR-4639-3p, hsa-miR-4722-5p, hsa-miR-3125, hsa-miR-4691-3p, hsa-miR-133a-3p, hsa-miR-652-3p, hsa-miR-16-5p, hsa-miR-887-5p, hsa-miR-186-5p, hsa-miR-5693, hsa-miR-6736-3p, hsa-miR-4667-3p, hsa-miR-519d-5p, hsa-miR-4485-5p, hsa-miR-6805-5p, hsa-miR-766-3p, hsa-miR-497-3p,
hsa-miR-4768-3p, hsa-miR-1224-5p, hsa-miR-211-3p, hsa-miR-5586-3p, hsa-miR-6785-5p, hsa-miR-411-5p, hsa-miR-558, hsa-miR-4770, hsa-miR-1304-3p, hsa-miR-3689b-3p, hsa-miR-940, hsa-miR-4423-5p, hsa-let-7d-5p, hsa-miR-1238-3p, hsa-miR-3689c, hsa-miR-4701-3p, hsa-miR-4270, hsa-miR-4689, hsa-miR-6880-5p, hsa-miR-5583-5p, hsa-miR-17-5p, hsa-miR-744-5p, hsa-miR-362-3p, hsa-miR-6088, hsa-miR-4728-5p,
hsa-miR-6875-3p, hsa-miR-124-3p, hsa-miR-6499-3p, hsa-miR-892a, hsa-miR-526b-3p, hsa-miR-199a-5p, hsa-miR-34a-3p, hsa-miR-504-3p, hsa-miR-7-5p, hsa-miR-765, hsa-miR-129-5p, hsa-miR-1301-3p, hsa-miR-4649-3p, hsa-miR-4751, hsa-miR-302f, hsa-miR-3160-3p, hsa-miR-26a-5p, hsa-miR-1281, hsa-miR-3133, hsa-miR-550b-3p, hsa-miR-4644, hsa-miR-485-3p, hsa-miR-455-3p, hsa-miR-7106-5p, hsa-miR-6807-3p,
hsa-miR-4747-5p, hsa-miR-3913-5p, hsa-miR-4635, hsa-miR-8055, hsa-miR-3613-3p, hsa-miR-647, hsa-miR-5094, hsa-miR-195-5p, hsa-miR-5695, hsa-miR-19a-3p, hsa-miR-6128, hsa-miR-661, hsa-miR-199b-5p, hsa-miR-6720-5p, hsa-miR-6513-5p, hsa-miR-4659b-3p, hsa-miR-4493, hsa-miR-3663-5p, hsa-miR-181b-3p, hsa-miR-1233-5p, hsa-miR-6756-5p, hsa-miR-3916, hsa-miR-1229-3p, hsa-miR-874-3p, hsa-miR-3941,
hsa-miR-3934-3p, hsa-miR-3686, hsa-miR-3152-3p, hsa-miR-6894-5p, hsa-miR-4633-3p, hsa-miR-6086, hsa-miR-1293, hsa-miR-6855-5p, hsa-miR-338-5p, hsa-miR-3658, hsa-miR-136-3p, hsa-miR-6843-3p, hsa-miR-6761-5p, hsa-miR-192-5p, hsa-miR-4487, hsa-let-7c-5p, hsa-miR-8082, hsa-miR-20a-5p, hsa-miR-4430, hsa-miR-6798-5p, hsa-miR-143-3p, hsa-miR-6893-3p, hsa-miR-769-3p, hsa-miR-4309, hsa-miR-146b-5p,
hsa-miR-3925-5p, hsa-miR-4488, hsa-miR-6842-3p, hsa-miR-616-5p, hsa-miR-1267, hsa-miR-6890-5p, hsa-miR-539-3p, hsa-miR-4728-3p, hsa-miR-665, hsa-miR-340-3p, hsa-miR-6878-5p, hsa-miR-4465, hsa-miR-6131, hsa-miR-4693-5p, hsa-miR-5694, hsa-miR-6832-5p, hsa-miR-18a-3p, hsa-miR-7854-3p, hsa-miR-3178, hsa-miR-1253, hsa-miR-1827, hsa-miR-1297, hsa-miR-30a-3p, hsa-miR-658, hsa-miR-6165,
hsa-miR-6776-5p, hsa-miR-5702, hsa-miR-181c-5p, hsa-miR-6827-3p, hsa-miR-6848-3p, hsa-miR-19b-3p, hsa-miR-30c-5p, hsa-miR-1265, hsa-miR-320a-3p, hsa-miR-548ac, hsa-miR-1262, hsa-miR-15a-5p, hsa-let-7e-5p, hsa-miR-548d-3p, hsa-miR-7847-3p, hsa-miR-30b-3p, hsa-miR-4326, hsa-miR-3135b, hsa-miR-6847-5p, hsa-miR-30e-3p, hsa-miR-6748-5p, hsa-miR-6792-3p, hsa-miR-376a-2-5p, hsa-miR-4691-5p, hsa-miR-96-5p,
hsa-miR-181a-5p, hsa-miR-181b-2-3p, hsa-miR-6851-5p, hsa-miR-4306, hsa-miR-548h-3p, hsa-miR-1178-5p, hsa-miR-6745, hsa-miR-766-5p, hsa-miR-296-3p, hsa-miR-634, hsa-miR-6808-5p, hsa-miR-6787-3p, hsa-miR-185-5p, hsa-miR-510-5p, hsa-miR-4733-5p, hsa-miR-211-5p, hsa-miR-3170, hsa-miR-4726-3p, hsa-miR-548bb-3p, hsa-miR-6512-5p, hsa-miR-6766-5p, hsa-miR-6514-5p, hsa-miR-6883-5p, hsa-miR-10b-3p, hsa-miR-1289,
hsa-miR-10a-5p, hsa-miR-6742-3p, hsa-miR-6760-5p, hsa-miR-6895-3p, hsa-miR-759, hsa-miR-93-3p, hsa-miR-3672, hsa-miR-3122, hsa-miR-3667-5p, hsa-miR-615-3p, hsa-miR-6779-5p, hsa-miR-623, hsa-miR-6771-5p, hsa-miR-181b-5p, hsa-miR-6874-5p, hsa-miR-4797-5p, hsa-miR-4293, hsa-miR-8080
